Organism: Saccharomyces cerevisiae S288C
Source: Gene Ontology annotations
Aspect: molecular function
Evidence codes: IEA electronic annotation; IMP mutant phenotype

Genes annotated directly (2):
- STT3 (dolichyl-diphosphooligosaccharide--protein glycosyltransferase subunit STT3): enables, IEA
- WBP1 (dolichyl-diphosphooligosaccharide-protein glycotransferase): contributes to, IMP PMID:1600939

Further genes annotated to more specific terms (2):
OST3, OST6

GO term: oligosaccharyl transferase activity
Catalysis of the transfer of a oligosaccharyl group to an acceptor molecule, typically another carbohydrate or a lipid.
Identifier: GO:0004576
Synonyms: oligosaccharide transferase activity
Parent terms: is a hexosyltransferase activity
Child terms with annotated genes: dolichyl-diphosphooligosaccharide-protein glycotransferase activity (3)
